negative regulation of endocytic recycling
Caenorhabditis elegans, Gene Ontology annotations

Any process that stops, prevents or reduces the frequency, rate or extent of endocytic recycling.

Identifier: GO:2001136
Parent terms: is a negative regulation of intracellular transport; is a regulation of endocytic recycling
Regulates: negatively regulates endocytic recycling
Aspect: biological process
Evidence codes: IBA biological aspect of ancestor

Genes annotated directly (1):
- rga-1 (Rho GTPase-activating protein 68F;Rho-GAP domain-containing protein): involved in, IBA
